GO term: succinate-semialdehyde dehydrogenase [NAD(P)+] activity
Species: Macaca mulatta
Database: Gene Ontology annotations
Description: Catalysis of the reaction: succinate semialdehyde + NAD(P)+ + H2O = succinate + NAD(P)H + H+.
Identifier: GO:0009013
Parent terms: is a oxidoreductase activity, acting on the aldehyde or oxo group of donors, NAD or NADP as acceptor
Child terms with annotated genes: succinate-semialdehyde dehydrogenase (NAD+) activity (1)
Aspect: molecular function
Evidence codes: IEA electronic annotation

Genes annotated directly (1):
- ALDH5A1 (aldehyde dehydrogenase 5 family member A1): enables, IEA
